diabetic encephalopathy
Mus musculus, Alliance of Genome Resources disease annotations

A brain disease that is characterized by functional impairment of cognition, cerebral signal conduction, neurotransmission and synaptic plasticity, and underlying structural pathology associated with diabetes.

Identifier: DOID:0050850
Synonyms: diabetic encephalopathies
Parent terms: is a Diabetes Complications; is a brain disease
Evidence codes: IEA electronic annotation

Associated genes (7):
- App (amyloid beta precursor protein): marker via orthology, IEA based on App (Rno)
- Gsk3b (glycogen synthase kinase 3 beta): marker via orthology, IEA based on Gsk3b (Rno)
- Ngfr (nerve growth factor receptor (TNFR superfamily, member 16)): marker via orthology, IEA based on Ngfr (Rno)
- Ager (advanced glycosylation end product-specific receptor): marker via orthology, IEA based on Ager (Rno)
- Dusp1 (dual specificity phosphatase 1): marker via orthology, IEA based on Dusp1 (Rno)
- Pparg (peroxisome proliferator activated receptor gamma): marker via orthology, IEA based on Pparg (Rno)
- Ide (insulin degrading enzyme): marker via orthology, IEA based on IDE (Hsa)
